Organism: Homo sapiens
Source: miEAA, miRWalk GO mature

microRNAs (21):
hsa-miR-421, hsa-miR-192-5p, hsa-miR-34a-5p, hsa-miR-24-3p, hsa-miR-186-5p, hsa-miR-26b-5p, hsa-miR-330-5p, hsa-miR-335-5p, hsa-miR-100-5p, hsa-miR-375-3p, hsa-miR-181a-5p, hsa-miR-16-5p, hsa-let-7e-5p, hsa-miR-98-5p, hsa-miR-27b-3p, hsa-miR-7-5p, hsa-miR-148b-3p, hsa-miR-877-3p, hsa-miR-193b-3p, hsa-miR-215-5p, hsa-miR-103a-3p

microRNA set: GO0017157 regulation of exocytosis
